microRNA set: NONMMUG042264
Species: Mus musculus
Database: miEAA, NPInter mature

microRNAs (10):
mmu-miR-6921-5p, mmu-miR-423-3p, mmu-miR-149-5p, mmu-miR-328-3p, mmu-miR-6395, mmu-miR-7003-5p, mmu-miR-193a-3p, mmu-miR-193b-3p, mmu-miR-379-5p, mmu-miR-491-5p
